dephosphorylation (GO:0016311)
Rattus norvegicus, miEAA, GO Annotations indirect mature

microRNAs (1):
rno-miR-499-5p
